Compound: WAY-624056
Species: Homo sapiens
Database: Probes & Drugs

Targets (4):
- PTPN11 (protein tyrosine phosphatase non-receptor type 11): biochemical pActivity 4.7
- MEN1 (menin 1): biochemical pActivity 4.58
- KMT2A (lysine methyltransferase 2A): biochemical pActivity 4.58
- ALDH1A1 (aldehyde dehydrogenase 1 family member A1): biochemical pActivity 4.4
